GO term: tyrosyl-RNA phosphodiesterase activity
Species: Mus musculus
Database: Gene Ontology annotations
Description: Catalysis of the hydrolysis of a 5' tyrosyl-RNA phosphodiester bond between a protein and RNA. In picornaviruses, this covalent bond connects VPg, a viral-encoded protein essential for RNA replication, to the 5' end of all nascent picornavirus genomes; it is cleaved from viral RNA prior to its engaging in protein synthesis.
Identifier: GO:0036317
Synonyms: unlinkase activity; uridylylpolynucleotide-(5' P->O)- tyrosine phosphodiesterase activity; VPg unlinkase activity; Y-pUpN PDE activity
Parent terms: is a phosphoric diester hydrolase activity; is a catalytic activity, acting on RNA
Aspect: molecular function
Evidence codes: IEA electronic annotation; ISO sequence orthology

Genes annotated directly (1):
- Tdp2 (tyrosyl-DNA phosphodiesterase 2): enables, IEA; ISO
